Organism: Mus musculus
Source: RegNetwork

Targets (31):
Bach1 Sip1 Klf10 Ube2d1 Psmc3 Mapk1 Id2 Bmpr1b Smad1 Men1 Bmpr1a Zeb2 Ercc3 Bmpr2 Hoxd13 Smad9 Smad6 Smad4 Runx2 Smad7 Gjb6 Id1 Ski Id3 Id4
Mapk3 Suv39h2 Zfyve16 Runx1 Mxi1 Hoxa13

Regulator: Smad5 (SMAD family member 5)
